Organism: Macaca mulatta
Source: Gene Ontology annotations
Aspect: biological process
Evidence codes: IEA electronic annotation

Genes annotated directly (1):
- WNT5A (Wnt family member 5A): involved in, IEA

Further genes annotated to more specific terms (2):
- ROBO1 (roundabout guidance receptor 1)
- SLIT2 (slit guidance ligand 2)

GO term: olfactory bulb interneuron development
The process whose specific outcome is the progression of an interneuron residing in the olfactory bulb, from its initial commitment, to the fully functional differentiated cell.
Identifier: GO:0021891
Parent terms: is a central nervous system neuron development; part of olfactory bulb interneuron differentiation
Child terms with annotated genes: postnatal olfactory bulb interneuron migration (2)
